Organism: Rattus norvegicus
Source: miEAA, GO Annotations indirect mature

microRNAs (7):
rno-miR-21-5p rno-miR-24-3p rno-miR-298-5p rno-miR-29a-3p rno-miR-29b-3p rno-miR-29c-3p rno-miR-497-5p

microRNA set: protein localization to membrane (GO:0072657)
